Calcific stippling of infantile cartilaginous skeleton
Homo sapiens, Human Phenotype Ontology gene annotations

Identifier: HP:0005841
Parent terms: is a Abnormal enchondral ossification

Genes with this phenotype in their diseases (1):
- PEX7 (peroxisomal biogenesis factor 7): rhizomelic chondrodysplasia punctata type 1 (OMIM:215100)
